neurodevelopmental disorder with dysmorphic facies, brain anomalies, and seizures
Xenopus tropicalis, Alliance of Genome Resources disease annotations

An autosomal recessive intellectual developmental disorder characterized by microcephaly, impaired intellectual development, seizures, brain abnormalities seen on MRI, and variable dysmorphic facial features that has material basis in homozygous or compound heterozygous mutation in the GTF3C3 gene on chromosome 2q33.

Identifier: DOID:0070810
Synonyms: NEDFBS
Parent terms: is a autosomal recessive intellectual developmental disorder; is a microcephaly; is a Facies
Evidence codes: IEA electronic annotation

Associated genes (1):
- gtf3c3 (general transcription factor IIIC subunit 3): implicated via orthology, IEA based on GTF3C3 (Hsa)
